PFOCR Pathways 2023
Organism: Homo sapiens
Source: Enrichr
Each entry lists genes read from a pathway figure of a published paper.

CBS, CAT, TST, SQOR, CTH, ETHE1, MPST, SUOX (PMC7484123 F1)
FUS, DDX5, DDX17, DROSHA, DGCR8 (PMC3555518 F1)
SRC, EGF, PTEN, MTOR, EGFR (PMC3258586 F1)
FAS, ATG4D, BCL2, BAK1, ATG5 (PMC5674931 F4)
SARM1, GAPDH-PS15, CD38, NADK, GAPDH, NUDT13 (PMC6657305 F3)
IRS1, IRS2, PLP2, PI3, PDK1, SOD2 (PMC7704201 F1)
TGFB1, ARG1, HIF1A, MTOR, FOXP3 (PMC7387650 F3)
RELA, IL16, LTB, TNF, RELB (PMC2677399 F2)
EGF, JUN, STAT3, SRF, PLP2, ELK1, MTOR, RELB (PMC7227035 F6)
YY1, CD14, HAVCR2, LGALS9, MTOR (PMC7042182 F8)
CCR2, CD86, IL6, TH, CCR5 (PMC7654410 F1)
INS2, RHOA, POR, PSCA, FOS, NFATC2, PLAU, INS (PMC8006921 F7)
MYD88, IL16, NLRP3, HMGB1, TNF, IL18, TLR4 (PMC7139912 F2)
MYD88, SYK, TRAF6, NLRP3, NOD2 (PMC3827506 F5)
JUND, SP1, JUN, JUNB, RPS25 (PMC5775265 F4)
IL1B, MYD88, RELA, NLRP3, TLR4 (PMC7929492 F1)
YAP1, STAT3, BAG1, HIF1A, DNMT1, EGFR (PMC7915065 F1)
BRD4, CDK9, MEPCE, PTEN, PPL, LARP7, CS (PMC7216841 F1)
GSK3B, APC, BRAF, GRB2, MTOR, EGFR (PMC7579731 F1)
IL22, CXCL8, IL6, CCL20, IL22B, TNF (PMC3660846 F6)
ATF3, XBP1, EDEM1, CHAC1, ATF6, EIF2A, ATF4 (PMC6971992 F2)
GAA, ETFA, ETFB, HADH, ACADS (PMC7843454 F3)
ACVR1, BMPR2, STAU1, GNB4, ANAPC5, ITGB8, ADAR, TGFBR1 (PMC5225396 F1)
TGFB1, EGF, STAT3, CCL5, FGF21, C2 (PMC7257252 F5)
CD4, CCL20, NOD1, MTOR, FOXP3 (PMC7050993 F5)
TLR2, TLR1, MYD88, IRF1, CXCR4, TIRAP (PMC7747940 F2)
RELA, SP1, CAV1, GPER1, HBEGF, EGFR, FRK (PMC5701508 F1)
INS2, TFEB, BCL2, TSC2, ULK1, INS, ATG13 (PMC5267440 F1)
HDAC6, PTPN2, EGF, STAT3, SMYD2, IL6R, OSM, EGFR (PMC7048131 F2)
LRP1, LPL, APOC2, ANGPTL4, ANGPTL3, APOE, LDLR, C2 (PMC6416708 F1)
PLP2, PTEN, BRAF, PDK1, MTOR, EGFR (PMC7763629 F2)
JUN, MYC, FOS, BCL2, PTEN, MTOR, RAF1 (PMC3328827 F2)
INS2, RNF168, RAD51, LIG4, BRCA1, INS, ING2, BARD1 (PMC6925521 F1)
LAMP1, ULK1, ATG7, CYP2E1, MTOR (PMC3653416 F2)
NQO1, KEAP1, MAK, NOX4, NLRP3, BAX (PMC6901966 F10)
AR, ANGPTL4, ANKRD1, ARHGEF2, RREB1 (PMC7085234 F2)
ACE2, STAT1, STAT3, TMPRSS2, FADD, TYK2, BID, PARP14 (PMC7693814 F5)
GPX3, CAT, GPX4, PTGER4, NOX4, FOXO1 (PMC7202399 F2)
ROBO4, ERBB2, MASP2, PARVA, EGFR (PMC7709037 F3)
CDH1, IFNG, NECTIN1, PPL, ULBP3, EIF2A, KLRG1 (PMC7917312 F2)
